Organism: Homo sapiens
Source: Enrichr library GTEx Tissues V8 2023
Set type: genes expressed above or below average in a tissue or tissue sample
Resource: https://gtexportal.org/home/

Up-regulated or higher (100):
ACE, ACSL5, ADAMDEC1, ADGRG7, ALPI, AMN, ANPEP, ANXA13, AOC1, APOA4, APOBEC1, ATOH1, B3GALT5, BAIAP2L2, BCO1, BTNL3, BTNL8, C11orf86, C17orf78, CAPN13, CCL25, CCR9, CDHR2, CDHR5, CEACAM18,
CEACAM20, CHST5, CLCA1, CLDN15, CPO, DEFA5, DEFA6, DGAT1, DHRS11, DPEP1, ENPEP, EPS8L3, ERICH4, FABP2, FABP6, FAM151A, GALR2, GBA3, GUCA2A, GUCA2B, GUCY2C, HKDC1, HNF4G, ITLN2, KCNJ13,
MALRD1, MEP1A, MEP1B, MISP, MOGAT3, MS4A10, MS4A8, MTTP, MUC17, MUC3A, MYO1A, MYO7B, MYRFL, NAALADL1, NLRP6, OAT, PLCB3, PRAP1, RBP2, REG4, SI, SLC10A2, SLC13A1, SLC13A2, SLC15A1,
SLC17A8, SLC23A1, SLC23A3, SLC51B, SLC52A1, SLC5A1, SLC5A9, SLC6A19, SLC6A20, SLC7A9, SMIM24, SPINK4, SULT1A2, TAS2R38, TBX10, TM4SF20, TM6SF2, TMEM150B, TMEM253, TMEM92, TMIGD1, TREH, TUBAL3, VIL1, XPNPEP2

Set: Small Intestine - Terminal Ileum Male 50-59
